basilar artery
Danio rerio, ZFIN single-gene phenotypes, by affected structure or process

Artery that runs along the ventral keel of the hindbrain.  It lies between the primordial hindbrain channels(PHBC).  It irrigates the hindbrain and is connected, through the hindbrain, to the PHBC by the central arteries.

Identifier: ZFA:0005002
Synonyms: BA
Parent terms: is a artery; part of cranial blood vessel
Aspect: zebrafish anatomy

Genes whose perturbation gives this phenotype (9):
- acvrl1 (activin A receptor like type 1): (increased size) acvrl1<y6/y6>; y1Tg ZDB-PUB-020820-13; (attached to primordial midbrain channel) acvrl1<y6/y6>; la116Tg ZDB-PUB-191213-6; (attached to primordial hindbrain channel) acvrl1<y6/y6>; la116Tg ZDB-PUB-191213-6; 1 more
- cxcl12b (C-X-C motif chemokine ligand 12b): (unlumenized) y1Tg + MO3-cxcl12b ZDB-PUB-110426-11; (agenesis) y1Tg + MO3-cxcl12b ZDB-PUB-110426-11; (absent) y1Tg + MO3-cxcl12b ZDB-PUB-110426-11
- cxcr4a (C-X-C motif chemokine receptor 4a): (unlumenized) y1Tg + MO7-cxcr4a ZDB-PUB-110426-11; (agenesis) y1Tg + MO7-cxcr4a ZDB-PUB-110426-11; (absent) y1Tg + MO7-cxcr4a ZDB-PUB-110426-11
- lemd3 (LEM domain containing 3): (fused with primordial hindbrain channel) pku6Tg + MO1-lemd3 ZDB-PUB-180820-10; (fused with primordial hindbrain channel) pku6Tg + MO2-lemd3 ZDB-PUB-180820-10
- pitpnm3 (PITPNM family member 3): (fused with primordial hindbrain channel) pku6Tg + MO1-pitpnm3 ZDB-PUB-180820-10; (fused with primordial hindbrain channel) pku6Tg + MO2-pitpnm3 ZDB-PUB-180820-10
- rnf213a (ring finger protein 213a): (branchiness) rnf213a<zf1061/zf1061>; sd2Tg; zf531Tg ZDB-PUB-200422-31; (branchiness) rnf213a<zf1060/zf1060>; sd2Tg; zf531Tg ZDB-PUB-200422-31
- sars1 (seryl-tRNA synthetase 1): (fused with primordial hindbrain channel) pku6Tg + MO4-sars1 ZDB-PUB-180820-10; (fused with primordial hindbrain channel) pku6Tg + MO1-sars1 ZDB-PUB-180820-10
- tnnt2a (troponin T type 2a (cardiac)): (decreased diameter) y1Tg + MO1-tnnt2a ZDB-PUB-110426-11
- vegfaa (vascular endothelial growth factor Aa): (morphology) vegfaa<bns1/bns1>; ci1Tg ZDB-PUB-160826-7
